Curated gene-disease associations, DisGeNET
Organism: Homo sapiens

LONG QT SYNDROME 5: KCNE1
LONG QT SYNDROME 9 (disorder): CAV3
LOPES-MACIEL-RODAN SYNDROME: HTT
LUNG DISEASE, IMMUNODEFICIENCY, AND CHROMOSOME BREAKAGE SYNDROME: NSMCE3
LUSCAN-LUMISH SYNDROME: SETD2
LYMPHATIC MALFORMATION 3: GJC2
LYMPHATIC MALFORMATION 4: VEGFC
LYMPHATIC MALFORMATION 6: PIEZO1
LYMPHATIC MALFORMATION 7: EPHB4
LYMPHOPROLIFERATIVE SYNDROME 1: ITK
LYMPHOPROLIFERATIVE SYNDROME 2: CD27
LYMPHOPROLIFERATIVE SYNDROME 3: CD70
Lacrimal Apparatus Diseases: IRX5
Lacrimal Duct Obstruction: IGSF3
Lacrimal Puncta, Absence of: IGSF3
Lacrimoauriculodentodigital syndrome: FGF10, FGFR2, FGFR3
Lactase Deficiency, Congenital: LCT
Lactate Dehydrogenase B Deficiency: LDHB
Lactate dehydrogenase deficiency type A: LDHA
Lactic Acidosis, Congenital Infantile, Due To Lad Deficiency: DLD
Lactic Aciduria due to D-Lactic Acid: LDHD
Lactose Intolerance, Adult Type: MCM6
Lafora Body Disease, Late Onset: EPM2A, NHLRC1
Lafora Disease: EPM2A, NHLRC1
Lambert-Eaton Myasthenic Syndrome: PLEC, PREPL
Lamellar ichthyosis, type 2: ABCA12
Landau-Kleffner Syndrome: GRIN2A
Langer Mesomelic Dysplasia Syndrome: SHOX
Langer-Giedion Syndrome: TRPS1, EXT1, MAPK10
Large, squared nose tip: ACTG1
Laron Syndrome: GHR
Laron syndrome type 2: STAT5B
Larsen syndrome: FLNB, GZF1
Larsen syndrome, dominant type: FLNB
Larsen syndrome, recessive type: CHST3
Laryngeal Squamous Cell Carcinoma: PTEN, ING1, TNFRSF10B
Laryngeal neoplasm: ADH1B, ADH7
Laryngoonychocutaneous syndrome: LAMA3
Lassa Fever: DAG1
Late Infantile Neuroaxonal Dystrophy: NAGA, TECPR2
